Organism: Mus musculus
Source: CellMarker 2.0
Tissue: Bone marrow
Condition: normal

Marker genes (2):
- Adipoq (adiponectin, C1Q and collagen domain containing): experiment (PMID 31949165)
- Lepr (leptin receptor): experiment (PMID 31949165)

Cell type: Pre-adipocyte, Bone marrow
Cell Ontology: CL:0002334
Papers: A Wnt-mediated transformation of the bone marrow stromal cell identity orchestrates skeletal regeneration. Nature communications 2020 (PMID 31949165)
